Organism: Homo sapiens
Source: ChEA3 tissue library, lymphatic
Content: genes co-expressed with the factor in samples of this tissue

Co-expressed genes (300):
GTF2A1, TRIM23, TTC3, GCFC2, AP1G1, FHIP2A, MAPK6, RBM27, RANBP2, CRNKL1, OSBP, ATP11B, PANK3, PTPN11, BPNT2, CDK19, G3BP2, CLCN3, APPBP2, CARNMT1, SAR1B, MPZL1, LMAN1, SLC39A9, ZDBF2,
PALS1, GLYATL1P2, SECISBP2L, SEC24A, BRAP, SAMD8, EDEM3, HLCS, CXADR, PDE10A, TOR1AIP2, AGO1, ZBTB10, USP25, KCNN2, WDR44, MED13, ZNF658, AHCTF1, SNX25, NUP98, SERINC5, OTUD7B, NRAS, RALGAPB,
GOLGA4, HACD3, MKLN1, BAZ1B, SLC35F2, ECPAS, MID2, ATP1A1, TRIP11, NUP58, ZNF510, IBTK, MYO6, PGM3, DNAJC21, AFF4, CA4, SETD7, TMEM33, RP11-317B17.4, PRKAR2A, ZNF398, FNBP1L, TMCC1, GSPT1,
TTC21B, GLYATL1P4, YOD1, ARFGEF1, RP5-1187M17.10, ZNF433, SEC24B, LMBR1, OR7A5, NPM1P26, KMT5B, PHLPP2, AC090094.1, MIA3, ZNF609, RP11-142C4.5, ARFGEF3, SMU1, ZFYVE16, WNK3, SLC9D1, BDP1, ANKRD17, MTMR9, KIAA1143,
HECTD1, PIK3CB, PDZD8, TJP1, ZNF623, CLDN12, MKRN2OS, KLHL24, SLC38A2, TOPORS, ZDHHC23, SAMD13, SESN3, VKORC1L1, DCUN1D4, ATF6, CLTC, WSB2, ZNF260, FASTKD2, ACBD5, TMEM121B, RLIM, PCDHB14, TIGD6,
RNF38, RO60, TMOD2, ADAM17, RAB6C-AS1, SP1, CDYL, ENDOD1, ELK4, UBQLN1, SLK, NDUFS1, ZHX1, SLC9A6, ARPP19, CHM, ALX4, MTMR12, STX19, FOXJ3, YWHAG, PURA, OTUD4, SACS, TRIM24,
CAND1, NRSN1, SELENOI, EPRS1, GTF3C4, TMTC3, DEFB132, FBXO28, LARP4, HEBP2, ZDHHC2, ODC1, DBT, NDRG1, RP11-47I22.4, KCTD20, TXNRD3, UBN2, RP11-598P20.3, MAOA, ZNF112, FRS2, FGFRL1, OVOL2, MAP2,
TRIM37, DYRK1A, ACSL3, RP11-341B24.3, KLHL23, PLA2G4F, NKX3-1, SMAD9, EML5, CCNT1, TMED7, ZYG11B, TRIP12, ITGAV, KLKP1, RB1CC1, TBC1D23, GOLGB1, SLC39A6, RP11-1174L13.2, UBE2R2, POTEI, KLHL8, DSC1, FRYL,
STAM2, MAP1B, HOMER1, NT5DC3, PAFAH1B2, USP24, ARRDC3, HMGCS1, VN1R83P, KTN1, NECTIN4-AS1, GRPEL2, TCAF1, AGFG1, BRAF, MIB1, RPL12P20, STARD7, PUS7, DHX32, UBTD2, ZZZ3, ATPAF1, JPT2, CNGB3,
CYP4F27P, CTC-359D24.3, ICE1, ZNF649, RP11-64D22.1, TRIM36, SACK1F, PRDM4, PSME4, THNSL1, ZNF812P, ARHGAP42P2, MTRNR2L11, MAP7, ITCH, ACACA, RP11-289A15.1, BMPR2, TNFSF15, HSPA13, TMTC2, ERBIN, ZNF770, HMGN1P12, MTFR1,
RP11-1084J3.3, SEC31A, RPL35AP23, CUBN, DNAJC19P5, TMED10, PLEKHA1, PDS5A, ST7L, STRN, CNOT6, FHIP1A, DIAPH2, RP11-717K11.2, SLC26A2, KIF21A, CLOCK, GSR, RPS20P4, RP11-599B13.9, DMXL1, SLAIN2, KIAA1549, ZNF664, AKAP11,
ATE1, CMTM4, PRKAA1, MBOAT2, KLF3, LIN7C, LAMA3, RP11-142C4.4, ZNF329, CTD-2265D6.2, ZFR, CANT1, CLDN8, RABGAP1, RIMS1, RALGAPA1, ENTPD7, USP33, NRP2, AL109923.1, UBR3, MAGEA2B, RP11-162G10.1, FAR2P2, STK39

Transcription factor: ATMIN (ATM interactor)
